Organism: Caenorhabditis elegans
Source: WormEnrichr library GO Biological Process AutoRIF
Set type: genes linked to the term through PubMed papers that mention both

Genes (39):
ark-1, bar-1, bkip-1, cav-1, cav-2, cog-1, dpy-23, egl-19, egl-38, gap-1, gck-1, glp-1, inx-14, inx-19, inx-21, inx-22, inx-8, inx-9, lag-2, let-23, lin-1, lin-11, lin-12, lin-17, lin-18,
lin-29, lin-3, lin-39, lip-1, pax-2, rab-3, sacy-1, slo-2, spr-1, sur-2, swsn-4, twk-1, unc-101, unc-2

Gene list: negative regulation of cell communication (GO:0010648)
